# synaptic target recognition (GO:0008039)

Organism: Drosophila melanogaster
Source: FlyEnrichr library GO Biological Process GeneRIF Predicted zscore
Set type: genes predicted for the term from their co-expression with genes already linked to it

Genes (47):
kug PlexA Eph Psi brat nerfin-1 Ephrin Sema2b Fak CtBP Cap-H2 Nrx-IV stan hbs Cirl Utx Nipped-A Ada2a disp TBPH pod1 alpha-Cat jing elav DIP2
wnd aPKC Acn Act5C glo unc-5 exd Brf gogo AGO1 PlexB fra XNP mle CadN robo1 DCP2 Dg Hem rump Zyx Wnt5
